sperm head (GO:0061827)
Mus musculus, miEAA, GO Annotations indirect mature

microRNAs (40):
mmu-miR-466p-5p, mmu-miR-669m-5p, mmu-miR-466k, mmu-miR-1927, mmu-miR-297b-3p, mmu-miR-3062-5p, mmu-miR-466h-5p, mmu-miR-329-3p, mmu-miR-34b-5p, mmu-miR-467a-5p, mmu-miR-466j, mmu-miR-466m-5p, mmu-miR-466d-5p, mmu-miR-467g, mmu-miR-466i-5p, mmu-miR-466l-5p, mmu-miR-759, mmu-miR-466n-3p, mmu-miR-155-3p, mmu-miR-466q, mmu-miR-669f-3p, mmu-miR-1187, mmu-miR-290a-3p, mmu-miR-466d-3p, mmu-miR-412-3p,
mmu-miR-466e-5p, mmu-miR-541-5p, mmu-miR-466n-5p, mmu-miR-362-3p, mmu-miR-466e-3p, mmu-miR-15a-5p, mmu-miR-466i-3p, mmu-miR-466a-5p, mmu-miR-466a-3p, mmu-miR-1983, mmu-miR-122-5p, mmu-miR-378a-3p, mmu-miR-669m-3p, mmu-miR-301b-3p, mmu-miR-292a-3p
